microRNA set: peripheral nervous system neuron axonogenesis (GO:0048936)
Species: Rattus norvegicus
Database: miEAA, GO Annotations indirect mature

microRNAs (3):
rno-miR-29a-3p, rno-miR-31a-5p, rno-miR-9a-5p
